hsa-miR-615-5p
Homo sapiens, miRecords validated targets

Validated targets (1):
- KRT126P (keratin 126, pseudogene): PMID 19998415
